Organism: Rattus norvegicus
Source: miEAA, GO Annotations indirect mature

microRNAs (2):
rno-miR-134-5p, rno-miR-30c-1-3p

microRNA set: miRNA binding (GO:0035198)
